Disease: diverticulitis of colon
Species: Danio rerio
Database: Alliance of Genome Resources disease annotations
Description: A colonic disease characterized by the formation and inflammation of diverticula within the colon wall.
Identifier: DOID:13254
Synonyms: colonic diverticular disease; colonic diverticulitis
Parent terms: is a colonic disease; is a diverticulitis; is a Colonic Diverticulosis
Evidence codes: IEA electronic annotation

Associated genes (1):
- cd68 (CD68 molecule): marker via orthology, IEA based on CD68 (Hsa)
